# MP_RETROESOPHAGEAL_RIGHT_SUBCLAVIAN_ARTERY

Organism: Mus musculus
Source: MSigDB 2026.2.Mm, Mammalian Phenotype Ontology

the subclavian artery aberrantly originates from the aortic arch distal to the origin of the left subclavian artery, i.e., it is the last branch of the aortic arch

Members (22):
4933434E20Rik, Brd2, Chrd, Chtop, Cmip, Col4a2, Eya1, Fbln1, Gbx2, H13, Hoxa1, Kat6a, Myo9a, Nsun2, Pax3, Prmt7, Rala, Sec24b, Tbx1, Tcf7l2, Tfap2a, Vegfa

Exact source: MP:0004160
